Organism: Homo sapiens
Source: GeneSigDB
Tissue: Stomach
Study organism: Human
Platform: Custom cDNA Array
Source paper: PMID 15467184, Table3b1

Genes (29):
ACAT2, BAP1, BLMH, CA9, CALM3, CAPZB, CCT8, COX7A2L, E2F4, FEN1, GALNT1, GJA1, KLHDC4, MEST, MRPS15, MRPS35, NUDC, NUP37, PDIA4, POLR1C, REPIN1, RPIA, SCARB1, SNRPA1, TFF3,
TMUB1, TRIR, TUBA4A, UBE2C

Signature: Stomach_Lee04_32genes
Table 3b. Functional Classification of Genes with Commonly Altered Expression in Response to Both TSA and AdoHcy B. TSA/AdoHcy down regulation; a) Expression level indicates the natural logarithm of the Cy5/Cy3 ratio of the expression value.
